# lipopolysaccharide binding

Organism: Arabidopsis thaliana
Source: Gene Ontology annotations
Aspect: molecular function
Evidence codes: IBA biological aspect of ancestor; IDA direct assay

Binding to a lipopolysaccharide.

Genes annotated directly (2):
- AT1G04970 (lipid-binding serum glycoprotein family protein): enables, IDA PMID:27273538; IBA
- AT3G20270 (lipid-binding serum glycoprotein family protein): enables, IDA PMID:27273538; IBA

Identifier: GO:0001530
Synonyms: LPS binding
Parent terms: is a lipid binding; is a carbohydrate derivative binding
